Organism: Homo sapiens
Source: SynGO

Annotated genes (9):
- CACNA1D (calcium voltage-gated channel subunit alpha1 D): PMID 10929716 (intacttissue, patchclamp, field, knockout)
- CACNA1E (calcium voltage-gated channel subunit alpha1 E): PMID 19193890 (intacttissue, patchclamp, antagonist)
- HTR1B (5-hydroxytryptamine receptor 1B): PMID 17067296 (intacttissue, patchclamp, antagonist)
- CACNB2 (calcium voltage-gated channel auxiliary subunit beta 2): PMID 11980879 (intacttissue, generic, knockout)
- RIMBP2 (RIMS binding protein 2): PMID 26402606 (intacttissue, cultneuron, patchclamp, knockout)
- TSPOAP1 (TSPO associated protein 1): PMID 26402606 (intacttissue, cultneuron, patchclamp, knockout)
- CACNA1B (calcium voltage-gated channel subunit alpha1 B): PMID 7832825 (intacttissue, field, antagonist)
- CACNA1A (calcium voltage-gated channel subunit alpha1 A): PMID 25741235 (cultneuron, patchclamp, knockout, none)
- CACNB4 (calcium voltage-gated channel auxiliary subunit beta 4): PMID 10322048 (intacttissue, patchclamp, field, generic, knockout)

Synaptic term: voltage-gated calcium channel activity involved in regulation of presynaptic cytosolic calcium levels
GO term: GO:0099626
